Organism: Homo sapiens
Source: Enrichr library lncHUB lncRNA Co-Expression
Set type: genes whose expression correlates most with the named gene across public RNA-seq samples
Resource: https://amp.pharm.mssm.edu/lnchub/

Genes (100):
- ACTA2 (actin alpha 2, smooth muscle)
- ACTG2 (actin gamma 2, smooth muscle)
- ACTN1 (actinin alpha 1)
- AKAP10 (A-kinase anchoring protein 10)
- ALDH1B1 (aldehyde dehydrogenase 1 family member B1)
- ALKBH5 (alkB homolog 5, RNA demethylase)
- ASB2 (ankyrin repeat and SOCS box containing 2)
- BAG2 (BAG cochaperone 2)
- BTG4 (BTG anti-proliferation factor 4)
- C8orf88 (chromosome 8 open reading frame 88)
- CACNA1C (calcium voltage-gated channel subunit alpha1 C)
- CASQ2 (calsequestrin 2)
- CCDC81 (coiled-coil domain containing 81)
- CDKN2C (cyclin dependent kinase inhibitor 2C)
- CFL2 (cofilin 2)
- CNN1 (calponin 1)
- COPS3 (COP9 signalosome subunit 3)
- COX10 (cytochrome c oxidase assembly factor heme A:farnesyltransferase COX10)
- CSRP1 (cysteine and glycine rich protein 1)
- DACT3 (dishevelled binding antagonist of beta catenin 3)
- DRG2 (developmentally regulated GTP binding protein 2)
- DUSP19 (dual specificity phosphatase 19)
- ELAC2 (elaC ribonuclease Z 2)
- EPN2 (epsin 2)
- FBXL22 (F-box and leucine rich repeat protein 22)
- FLCN (folliculin)
- FLII (FLII actin remodeling protein)
- FLNA (filamin A)
- GID4 (GID complex subunit 4 homolog)
- GIPC3 (GIPC PDZ domain containing family member 3)
- GPR21 (G protein-coupled receptor 21)
- HMCN2 (hemicentin 2)
- HRCT1 (histidine rich carboxyl terminus 1)
- HTR1B (5-hydroxytryptamine receptor 1B)
- IL17B (interleukin 17B)
- ILK (integrin linked kinase)
- IRAG1 (inositol 1,4,5-triphosphate receptor associated 1)
- ITGA7 (integrin subunit alpha 7)
- ITGA8 (integrin subunit alpha 8)
- ITGB1BP2 (integrin subunit beta 1 binding protein 2)
- JPH2 (junctophilin 2)
- KANK2 (KN motif and ankyrin repeat domains 2)
- KCNH2 (potassium voltage-gated channel subfamily H member 2)
- KCNMB1 (potassium calcium-activated channel subfamily M regulatory beta subunit 1)
- LMO1 (LIM domain only 1)
- LMOD1 (leiomodin 1)
- LSM11 (LSM11, U7 small nuclear RNA associated)
- MANBAL (mannosidase beta like)
- MAPK7 (mitogen-activated protein kinase 7)
- MED9 (mediator complex subunit 9)
- MFAP4 (microfibril associated protein 4)
- MICAL1 (microtubule associated monooxygenase, calponin and LIM domain containing 1)
- MIEF2 (mitochondrial elongation factor 2)
- MPRIP (myosin phosphatase Rho interacting protein)
- MSRB3 (methionine sulfoxide reductase B3)
- MTUS2 (microtubule associated scaffold protein 2)
- MYL9 (myosin light chain 9)
- MYLK (myosin light chain kinase)
- MYOCD (myocardin)
- NEURL1B (neuralized E3 ubiquitin protein ligase 1B)
- NT5DC3 (5'-nucleotidase domain containing 3)
- NT5M (5',3'-nucleotidase, mitochondrial)
- NTF3 (neurotrophin 3)
- PCSK7 (proprotein convertase subtilisin/kexin type 7)
- PDLIM3 (PDZ and LIM domain 3)
- PLXNA4 (plexin A4)
- PPP1R12B (protein phosphatase 1 regulatory subunit 12B)
- PPP1R14A (protein phosphatase 1 regulatory inhibitor subunit 14A)
- PRPSAP2 (phosphoribosyl pyrophosphate synthetase associated protein 2)
- PRR32 (proline rich 32)
- PTGES3L (prostaglandin E synthase 3 like)
- RAB23 (RAB23, member RAS oncogene family)
- RAB9B (RAB9B, member RAS oncogene family)
- RAD9B (RAD9 checkpoint clamp component B)
- RASL12 (RAS like family 12)
- RASSF3 (Ras association domain family member 3)
- RBPMS (RNA binding protein, mRNA processing factor)
- RDH5 (retinol dehydrogenase 5)
- RNF112 (ring finger protein 112)
- RPE65 (retinoid isomerohydrolase RPE65)
- SCO1 (synthesis of cytochrome C oxidase 1)
- SETMAR (SET and mariner transposase domain methyltransferase)
- SH3BGR (SH3 domain binding glutamate rich protein)
- SLMAP (sarcolemma associated protein)
- SMTN (smoothelin)
- SPECC1 (sperm antigen with calponin homology and coiled-coil domains 1)
- SPEG (striated muscle enriched protein kinase)
- SPOP (speckle type BTB/POZ protein)
- SYNC (syncoilin, intermediate filament protein)
- TAGLN (transgelin)
- TGFB1I1 (transforming growth factor beta 1 induced transcript 1)
- TMEM11 (transmembrane protein 11)
- TOP3A (DNA topoisomerase III alpha)
- TPM1 (tropomyosin 1)
- TPM2 (tropomyosin 2)
- ULK2 (unc-51 like autophagy activating kinase 2)
- XKR5 (XK related 5)
- ZNF18 (zinc finger protein 18)
- ZNF287 (zinc finger protein 287)
- ZNF367 (zinc finger protein 367)

Gene list: LINC02373
